Organism: Homo sapiens
Source: DisGeNET, curated associations
Class: Mental or Behavioral Dysfunction

Associated genes (243):
- CACNA1C: score 0.70; CTD, PSYGENET; 6 papers
- CRHR1: score 0.60; CTD, PSYGENET; 5 papers
- FKBP5: score 0.60; CTD, PSYGENET; 5 papers
- HTR2A: score 0.60; CTD, PSYGENET; 5 papers
- SLC6A4: score 0.60; CTD, PSYGENET; 6 papers
- TPH2 (tryptophan hydroxylase 2): score 0.60; CTD, PSYGENET; 5 papers
- GAD1: score 0.53; CTD, PSYGENET; 6 papers
- CAT: score 0.51; CTD, PSYGENET; 2 papers
- FREM3: score 0.51; CTD, PSYGENET; 2 papers
- CYP2D6: score 0.50; PSYGENET; 5 papers
- EDN1: score 0.50; CTD; 1 papers
- RELN: score 0.50; CTD, PSYGENET; 3 papers
- GALR2: score 0.50; CTD, PSYGENET; 2 papers
- PCLO (piccolo presynaptic cytomatrix protein): score 0.50; PSYGENET; 5 papers
- DRD2: score 0.49; PSYGENET; 5 papers
- GRM5: score 0.49; PSYGENET; 3 papers
- GRM7: score 0.49; PSYGENET; 5 papers
- ESR2: score 0.43; PSYGENET; 1 papers
- ITIH1: score 0.41; PSYGENET; 1 papers
- PLCB1 (phospholipase C beta 1): score 0.41; PSYGENET; 1 papers
- GLT8D1: score 0.41; PSYGENET; 1 papers
- BDNF: score 0.40; PSYGENET; 5 papers
- COMT: score 0.40; PSYGENET; 5 papers
- CREB1: score 0.40; PSYGENET; 5 papers
- CRH: score 0.40; PSYGENET; 5 papers
- CRP (C-reactive protein): score 0.40; PSYGENET; 2 papers
- ACE: score 0.40; PSYGENET; 2 papers
- NR3C1: score 0.40; PSYGENET; 5 papers
- GSK3B: score 0.40; PSYGENET; 5 papers
- HTR1A: score 0.40; PSYGENET; 5 papers
- HTR2C: score 0.40; PSYGENET; 5 papers
- IL1B: score 0.40; PSYGENET; 5 papers
- IL6: score 0.40; PSYGENET; 5 papers
- LEP: score 0.40; PSYGENET; 1 papers
- MAOA: score 0.40; PSYGENET; 5 papers
- MTHFR: score 0.40; PSYGENET; 5 papers
- NCAM1 (neural cell adhesion molecule 1): score 0.40; PSYGENET; 1 papers
- ABCB1: score 0.40; PSYGENET; 5 papers
- SLC6A2: score 0.40; PSYGENET; 5 papers
- TNF: score 0.40; PSYGENET; 5 papers
- TPH1: score 0.40; PSYGENET; 5 papers
- VEGFA: score 0.40; PSYGENET; 5 papers
- PROM1: score 0.40; PSYGENET; 1 papers
- CLOCK: score 0.40; PSYGENET; 5 papers
- RAPGEF5: score 0.40; PSYGENET; 1 papers
- DISC1: score 0.40; PSYGENET; 5 papers
- NR3C2: score 0.39; PSYGENET; 4 papers
- S100A10: score 0.39; PSYGENET; 2 papers
- SST: score 0.39; PSYGENET; 2 papers
- GNB3 (G protein subunit beta 3): score 0.38; PSYGENET; 5 papers
- NPY (neuropeptide Y): score 0.38; PSYGENET; 5 papers
- NTRK2: score 0.38; PSYGENET; 5 papers
- GDNF: score 0.37; PSYGENET; 4 papers
- CYP2C19: score 0.36; PSYGENET; 5 papers
- DRD3: score 0.36; PSYGENET; 5 papers
- FKBP4 (FKBP prolyl isomerase 4): score 0.36; PSYGENET; 3 papers
- HTR1B (5-hydroxytryptamine receptor 1B): score 0.36; PSYGENET; 5 papers
- IFNG: score 0.36; PSYGENET; 1 papers
- SLC6A15: score 0.36; PSYGENET; 2 papers
- DTNBP1: score 0.36; PSYGENET; 5 papers
- CNR1: score 0.35; PSYGENET; 4 papers
- CUX1: score 0.35; PSYGENET; 3 papers
- HP: score 0.35; PSYGENET; 3 papers
- MAOB (monoamine oxidase B): score 0.35; PSYGENET; 2 papers
- SERPINE1: score 0.35; PSYGENET; 1 papers
- DLG4: score 0.34; PSYGENET; 4 papers
- DRD4: score 0.34; PSYGENET; 5 papers
- S100B: score 0.34; PSYGENET; 4 papers
- PDLIM5: score 0.34; PSYGENET; 4 papers
- GAL: score 0.34; CTD; 1 papers
- LHPP: score 0.34; PSYGENET; 2 papers
- DAOA: score 0.34; PSYGENET; 5 papers
- AVP (arginine vasopressin): score 0.33; PSYGENET; 1 papers
- CYP2C9: score 0.33; PSYGENET; 4 papers
- DBH: score 0.33; PSYGENET; 3 papers
- EGFR: score 0.33; PSYGENET; 1 papers
- FGFR1: score 0.33; PSYGENET; 3 papers
- FMR1: score 0.33; PSYGENET; 2 papers
- MTOR: score 0.33; PSYGENET; 2 papers
- GAD2: score 0.33; CTD; 1 papers
- GFAP: score 0.33; PSYGENET; 2 papers
- GRIK4: score 0.33; PSYGENET; 1 papers
- IFNA1: score 0.33; PSYGENET; 1 papers
- OXTR: score 0.33; PSYGENET; 2 papers
- PTGS2: score 0.33; PSYGENET; 2 papers
- SOD2: score 0.33; CTD; 1 papers
- TDO2: score 0.33; PSYGENET; 5 papers
- TH: score 0.33; PSYGENET; 4 papers
- KMO: score 0.33; PSYGENET; 2 papers
- HOMER1: score 0.33; PSYGENET; 1 papers
- GDE1: score 0.33; PSYGENET; 1 papers
- DCANP1: score 0.33; PSYGENET; 3 papers
- ADCY7: score 0.32; PSYGENET; 2 papers
- APAF1: score 0.32; PSYGENET; 2 papers
- CRHBP: score 0.32; PSYGENET; 1 papers
- DLG3: score 0.32; PSYGENET; 3 papers
- EGF: score 0.32; PSYGENET; 1 papers
- ENPEP: score 0.32; PSYGENET; 1 papers
- GJA1: score 0.32; PSYGENET; 1 papers
- GRIA2: score 0.32; PSYGENET; 2 papers
- HSPA1A: score 0.32; PSYGENET; 3 papers
- HTR3A: score 0.32; PSYGENET; 2 papers
- IL2: score 0.32; CTD; 1 papers
- CXCL10: score 0.32; PSYGENET; 1 papers
- NTF3 (neurotrophin 3): score 0.32; PSYGENET; 1 papers
- PAWR (pro-apoptotic WT1 regulator): score 0.32; PSYGENET; 2 papers
- PCNT: score 0.32; PSYGENET; 2 papers
- PDYN: score 0.32; PSYGENET; 4 papers
- PTPRR (protein tyrosine phosphatase receptor type R): score 0.32; PSYGENET; 1 papers
- REST: score 0.32; PSYGENET; 1 papers
- SAT1: score 0.32; PSYGENET; 1 papers
- SGK1: score 0.32; PSYGENET; 1 papers
- TAC1: score 0.32; CTD; 1 papers
- TEF: score 0.32; PSYGENET; 1 papers
- HTR3B: score 0.32; PSYGENET; 2 papers
- IKBKE (inhibitor of nuclear factor kappa B kinase subunit epsilon): score 0.32; PSYGENET; 1 papers
- HDAC5: score 0.32; PSYGENET; 1 papers
- MYT1L: score 0.32; PSYGENET; 1 papers
- MORC1: score 0.32; PSYGENET; 1 papers
- EHD3: score 0.32; PSYGENET; 2 papers
- DDIT4: score 0.32; PSYGENET; 1 papers
- PROK2: score 0.32; PSYGENET; 2 papers
- MIR1202 (microRNA 1202): score 0.32; PSYGENET; 1 papers
- TSNAX-DISC1: score 0.32; PSYGENET; 2 papers
- ACP1: score 0.31; PSYGENET; 1 papers
- ADCY5: score 0.31; PSYGENET; 1 papers
- ADRA1A: score 0.31; PSYGENET; 1 papers
- ANPEP: score 0.31; PSYGENET; 1 papers
- APRT: score 0.31; PSYGENET; 1 papers
- ARRB1: score 0.31; PSYGENET; 1 papers
- ARSA: score 0.31; PSYGENET; 1 papers
- ATP7B: score 0.31; PSYGENET; 1 papers
- CCND1: score 0.31; PSYGENET; 1 papers
- BCL9: score 0.31; PSYGENET; 1 papers
- BCR: score 0.31; PSYGENET; 1 papers
- BDKRB2: score 0.31; PSYGENET; 1 papers
- BMP7: score 0.31; PSYGENET; 1 papers
- CCKAR (cholecystokinin A receptor): score 0.31; PSYGENET; 1 papers
- CDH7: score 0.31; PSYGENET; 1 papers
- CDKN2A: score 0.31; PSYGENET; 2 papers
- CNP: score 0.31; PSYGENET; 1 papers
- CSF2RB (colony stimulating factor 2 receptor subunit beta): score 0.31; PSYGENET; 1 papers
- CTLA4: score 0.31; PSYGENET; 2 papers
- CTNND2: score 0.31; PSYGENET; 1 papers
- EIF4B: score 0.31; PSYGENET; 1 papers
- EMP1: score 0.31; PSYGENET; 1 papers
- ERBB3: score 0.31; PSYGENET; 1 papers
- HIF1A: score 0.31; PSYGENET; 1 papers
- HLF: score 0.31; PSYGENET; 1 papers
- HSPA1B: score 0.31; PSYGENET; 3 papers
- IL2RA: score 0.31; PSYGENET; 1 papers
- IL11: score 0.31; PSYGENET; 1 papers
- IRF7: score 0.31; PSYGENET; 1 papers
- KDR: score 0.31; PSYGENET; 1 papers
- KPNA3: score 0.31; PSYGENET; 1 papers
- LDHA: score 0.31; PSYGENET; 1 papers
- LRP1: score 0.31; PSYGENET; 1 papers
- LSAMP: score 0.31; PSYGENET; 1 papers
- M6PR: score 0.31; PSYGENET; 1 papers
- MDM4: score 0.31; PSYGENET; 1 papers
- MPO (myeloperoxidase): score 0.31; CTD; 1 papers
- NDUFV2 (NADH:ubiquinone oxidoreductase core subunit V2): score 0.31; PSYGENET; 1 papers
- NELL1: score 0.31; PSYGENET; 1 papers
- NEFL: score 0.31; PSYGENET; 2 papers
- NTRK3: score 0.31; PSYGENET; 2 papers
- NR4A2: score 0.31; PSYGENET; 1 papers
- OAS2: score 0.31; PSYGENET; 1 papers
- PFKFB3: score 0.31; PSYGENET; 1 papers
- PLG (plasminogen): score 0.31; PSYGENET; 1 papers
- PRKCB: score 0.31; PSYGENET; 1 papers
- MAP2K1: score 0.31; PSYGENET; 1 papers
- PSMB4: score 0.31; PSYGENET; 1 papers
- PTX3: score 0.31; PSYGENET; 1 papers
- CCL2 (C-C motif chemokine ligand 2): score 0.31; PSYGENET; 1 papers
- CCL24: score 0.31; PSYGENET; 1 papers
- SLC1A6: score 0.31; PSYGENET; 1 papers
- SLIT3: score 0.31; PSYGENET; 1 papers
- VAMP2: score 0.31; PSYGENET; 1 papers
- TERT: score 0.31; PSYGENET; 1 papers
- TFCP2: score 0.31; PSYGENET; 1 papers
- TYK2: score 0.31; PSYGENET; 1 papers
- ZBTB16: score 0.31; PSYGENET; 1 papers
- LRP8: score 0.31; PSYGENET; 1 papers
- REEP5: score 0.31; PSYGENET; 1 papers
- GALR3: score 0.31; CTD; 1 papers
- PEA15 (proliferation and apoptosis adaptor protein 15): score 0.31; PSYGENET; 1 papers
- KALRN: score 0.31; PSYGENET; 1 papers
- ARTN: score 0.31; PSYGENET; 4 papers
- QKI: score 0.31; PSYGENET; 1 papers
- GABBR2: score 0.31; PSYGENET; 1 papers
- EDEM1 (ER degradation enhancing alpha-mannosidase like protein 1): score 0.31; PSYGENET; 1 papers
- MED12: score 0.31; PSYGENET; 1 papers
- RNF41: score 0.31; PSYGENET; 1 papers
- AKAP8: score 0.31; PSYGENET; 1 papers
- TOMM40: score 0.31; PSYGENET; 1 papers
- DEAF1: score 0.31; PSYGENET; 5 papers
- IL24: score 0.31; PSYGENET; 1 papers
- CNTNAP2: score 0.31; PSYGENET; 1 papers
- FOXD3 (forkhead box D3): score 0.31; PSYGENET; 1 papers
- TBX21: score 0.31; PSYGENET; 1 papers
- IL20: score 0.31; PSYGENET; 1 papers
- NTM (neurotrimin): score 0.31; PSYGENET; 1 papers
- PDE11A: score 0.31; PSYGENET; 1 papers
- TLR7: score 0.31; PSYGENET; 1 papers
- GMIP (GEM interacting protein): score 0.31; PSYGENET; 1 papers
- CC2D1A: score 0.31; PSYGENET; 2 papers
- MCTP2: score 0.31; PSYGENET; 1 papers
- SLC17A6: score 0.31; PSYGENET; 1 papers
- NPAS3: score 0.31; PSYGENET; 1 papers
- USP46: score 0.31; PSYGENET; 1 papers
- PINK1: score 0.31; PSYGENET; 1 papers
- RAPH1: score 0.31; PSYGENET; 1 papers
- FOXP2 (forkhead box P2): score 0.31; PSYGENET; 1 papers
- UCN3: score 0.31; PSYGENET; 1 papers
- ACSM1: score 0.31; PSYGENET; 1 papers
- PRIMA1: score 0.31; PSYGENET; 1 papers
- CMYA5: score 0.31; PSYGENET; 1 papers
- MIR30E: score 0.31; PSYGENET; 1 papers
- CAMK2A: score 0.30; PSYGENET; 1 papers
- CD34: score 0.30; PSYGENET; 1 papers
- DDC: score 0.30; PSYGENET; 1 papers
- DLG2: score 0.30; PSYGENET; 1 papers
- IFI6: score 0.30; CTD; 1 papers
- GALR1: score 0.30; CTD; 1 papers
- NR4A1: score 0.30; CTD; 1 papers
- HSPA1L: score 0.30; PSYGENET; 1 papers
- HSP90AA1: score 0.30; PSYGENET; 1 papers
- MAP2: score 0.30; PSYGENET; 1 papers
- MMP8: score 0.30; PSYGENET; 1 papers
- NDUFV1: score 0.30; PSYGENET; 1 papers
- OXT: score 0.30; PSYGENET; 3 papers
- SLC6A13: score 0.30; PSYGENET; 1 papers
- SOX9: score 0.30; PSYGENET; 1 papers
- SSTR5: score 0.30; PSYGENET; 1 papers
- XDH: score 0.30; CTD; 1 papers
- SEC24C: score 0.30; PSYGENET; 1 papers
- ISG15: score 0.30; CTD; 1 papers
- HPSE: score 0.30; PSYGENET; 1 papers
- IFI44L: score 0.30; CTD; 1 papers
- ABI3BP: score 0.30; PSYGENET; 1 papers
- SRRT: score 0.30; PSYGENET; 1 papers
- KYAT3: score 0.30; PSYGENET; 1 papers
- SLC5A7: score 0.30; PSYGENET; 1 papers

Disease: Major Depressive Disorder
UMLS: C1269683
